regulation of synapse disassembly
Homo sapiens, SynGO

GO term: GO:1905806

Annotated genes (8):
- ADGRB3 (adhesion G protein-coupled receptor B3): PMID 25611509 (intacttissue, confocal, patchclamp, knockout, overexpression, antibody)
- C1QL1 (complement C1q like 1): PMID 25611509 (intacttissue, confocal, patchclamp, knockout, rnai, antibody)
- CDK5 (cyclin dependent kinase 5): PMID 17143272 (intacttissue, cultneuron, confocal, rnai, antagonist)
- EPHA4 (EPH receptor A4): PMID 17143272 (intacttissue, cultneuron, nonneuron, confocal, wb, rnai, overexpression, antagonist)
- ITGB1 (integrin subunit beta 1): PMID 24831527 (intacttissue, patchclamp, rnai)
- NGEF (neuronal guanine nucleotide exchange factor): PMID 17143272 (intacttissue, cultneuron, nonneuron, confocal, wb, knockout, overexpression)
- PLXNC1 (plexin C1): PMID 24831527 (intacttissue, patchclamp, rnai)
- SKP1 (S-phase kinase associated protein 1): PMID 17626846 (intacttissue, confocal, rnai, overexpression)
